# Fuchs Endothelial Dystrophy

Organism: Homo sapiens
Source: Enrichr library DisGeNET
Set type: genes associated with a disease
Resource: https://www.disgenet.org

Genes (35):
- CDKN2A (cyclin dependent kinase inhibitor 2A)
- SNAI1 (snail family transcriptional repressor 1)
- COL8A1 (collagen type VIII alpha 1 chain)
- SLC4A11 (solute carrier family 4 member 11)
- FECD7 (Corneal dystrophy, Fuchs endothelial, 7)
- CDKN1A (cyclin dependent kinase inhibitor 1A)
- LAMC1 (laminin subunit gamma 1)
- AGBL1 (AGBL carboxypeptidase 1)
- PTPRG (protein tyrosine phosphatase receptor type G)
- GATD1 (glutamine amidotransferase class 1 domain containing 1)
- ETS1 (ETS proto-oncogene 1, transcription factor)
- TP53 (tumor protein p53)
- VSX1 (visual system homeobox 1)
- CFH (complement factor H)
- CLU (clusterin)
- COL8A2 (collagen type VIII alpha 2 chain)
- DICER1 (dicer 1, ribonuclease III)
- TGFBI (transforming growth factor beta induced)
- FECD2 (corneal dystrophy, Fuchs endothelial 2)
- NOX4 (NADPH oxidase 4)
- PARK7 (Parkinsonism associated deglycase)
- NFE2L2 (NFE2 like bZIP transcription factor 2)
- TCF4 (transcription factor 4)
- FN1 (fibronectin 1)
- ZEB1 (zinc finger E-box binding homeobox 1)
- ARHGAP18 (Rho GTPase activating protein 18)
- COX8A (cytochrome c oxidase subunit 8A)
- CUL3 (cullin 3)
- PITX2 (paired like homeodomain 2)
- ZNF469 (zinc finger protein 469)
- KANK4 (KN motif and ankyrin repeat domains 4)
- LOXHD1 (lipoxygenase homology PLAT domains 1)
- GABPA (GA binding protein transcription factor subunit alpha)
- MMRN1 (multimerin 1)
- OVOL2 (ovo like zinc finger 2)
